CORUM Protein Complexes
Organism: Homo sapiens
Source: Harmonizome
Proteins participating in complexes by manual literature curation

## CIN85-CBL-SH3GL2 complex
Genes: CBL, SH3GL2, SH3KBP1

## SMAD2-SKI complex
Genes: SKI, SMAD2

## TCL1(homotrimer) complex
Genes: TCL1A

## ITGA9-ITGB1-ADAM15 complex
A protein complex that consists of an alpha9-beta1 integrin complex bound to the transmembrane metallopeptidase ADAM15. (Gene Ontology, GO_0071056)
Genes: ADAM15, ITGA9, ITGB1

## ITCH-FAM/USP9x complex
Genes: ITCH, USP9X

## BAR-BCL2-CASP8 complex
Genes: BCL2, BFAR, CASP8

## CDH1-CKS1B complex
Genes: CDH1, CKS1B

## Cohesin-SA2 complex
Genes: RAD21, SMC1A, SMC3, STAG2

## Pkd2-Fpc-Kif3b complex
Genes: KIF3B, PKD2, PKHD1

## TFIID subcomplex
Genes: TAF12, TAF4, TAF5, TAF6, TAF9

## Cbl-Cd2ap complex
Genes: CBL, CD2AP

## p33ING1b-PCNA complex
Genes: ING1, PCLAF

## SNF2h-HDAC12 complex
Genes: HDAC2, SMARCA5

## BAD-BCL2xL complex
Genes: BAD, BCL2L1

## Ecsit complex (Ecsit2-Smad4)
Genes: ECSIT, SMAD4

## Lef1-Tle1 complex
Genes: LEF1, TLE1

## Tis7-Sin3-Hdac1-Ncor1-Sap30 complex
Genes: HDAC1, IFRD1, NCOR1, SAP30, SIN3B

## DCP1A-DCP2 Decapping complex
Genes: DCP1A, DCP2

## BCL6-HDAC5 complex
Genes: BCL6, HDAC5

## IKKA-IKKB complex
Genes: CHUK, IKBKB

## CREBBP-SMAD3-SMAD4 pentameric complex
Genes: CREBBP, SMAD3, SMAD4

## TFIIA-TRF2 complex
Genes: GTF2A1, GTF2A2, TERF2

## ITGA2B-ITGB3-ICAM4 complex
Genes: ICAM4, ITGA2B, ITGB3

## ING1-p300-PCNA complex
Genes: EP300, ING1, PCNA

## ITGA2b-ITGB3-CD47-SRC complex
A protein complex that consists of an alphaIIb-beta3 integrin complex bound to the cell surface antigen CD47 and the kinase c-Src. (Gene Ontology, GO_0070771)
Genes: CD47, ITGA2B, ITGB3, SRC

## PAR-3-PAR-6B-PRKCI complex
Genes: PARD3, PARD6B, PRKCI

## BCL6-ZBTB17 complex
Genes: BCL6, ZBTB17

## Polycomb repressive complex 4 (PRC4)
Genes: EED, EZH2, SIRT1

## RBP-Jkappa-SHARP complex
Genes: RBPJ, SPEN

## PRNP-ApolopoproteinE3 complex
Genes: APOE, PRNP

